# phosphatidylinositol-3,4-bisphosphate binding

Organism: Schizosaccharomyces pombe
Source: Gene Ontology annotations
Aspect: molecular function
Evidence codes: IBA biological aspect of ancestor

Binding to phosphatidylinositol-3,4-bisphosphate, a derivative of phosphatidylinositol in which the inositol ring is phosphorylated at the 3' and 4' positions.

Genes annotated directly (1):
- opy1 (protein opy1): enables, IBA

Identifier: GO:0043325
Parent terms: is a phosphatidylinositol bisphosphate binding
